Organism: Caenorhabditis elegans
Source: Gene Ontology annotations
Aspect: biological process
Evidence codes: IBA biological aspect of ancestor

Genes annotated directly (1):
- plx-2 (Plexin-2): involved in, IBA

Further genes annotated to more specific terms (13):
- cebp-1 (CCAAT/enhancer-binding protein homolog 1)
- mlk-1 (Mitogen-activated protein kinase kinase kinase mlk-1)
- pmk-3 (Mitogen-activated protein kinase pmk-3;mitogen-activated protein kinase)
- ima-3 (Importin subunit alpha-3)
- mek-1 (Dual specificity mitogen-activated protein kinase kinase mek-1)
- unc-5 (Netrin receptor unc-5)
- mak-2 (MAP kinase-activated protein kinase mak-2)
- zag-1 (Zinc finger E-box-binding homeobox protein zag-1)
- unc-53 (Adapter protein unc-53;Calponin-homology (CH) domain-containing protein)
- ets-4 (Transcription factor ets-4)
- dlk-1 (Mitogen-activated protein kinase kinase kinase dlk-1)
- rig-6 (Contactin rig-6)
- mkk-4 (MAP kinase kinase mkk-4)

GO term: positive regulation of axonogenesis
Any process that activates or increases the frequency, rate or extent of axonogenesis.
Identifier: GO:0050772
Synonyms: up regulation of axonogenesis; up-regulation of axonogenesis; upregulation of axonogenesis
Parent terms: is a positive regulation of cell projection organization; is a positive regulation of neurogenesis; is a regulation of axonogenesis
Regulates: positively regulates axonogenesis
Child terms with annotated genes: positive regulation of axon extension (13)
